GO term: axon hillock
Species: Danio rerio
Database: Gene Ontology annotations
Description: Portion of the neuronal cell soma from which the axon originates.
Identifier: GO:0043203
Parent terms: is a cellular anatomical structure; part of axon; part of neuronal cell body
Aspect: cellular component
Evidence codes: IBA biological aspect of ancestor

Genes annotated directly (1):
- map2 (microtubule-associated protein 2): is active in, IBA
